Organism: Mus musculus
Source: DoRothEA, low-confidence levels D and E
Confidence scale: A (highest, curated) to E (lowest, predicted from motifs or co-expression)

Confidence D, negative mode of regulation (24):
Ifna1, Ifna7, Ifna13, Tert, Ifna14, Jun, Ifna15, Ifna11, Ifna4, Nkx3-1, Ifna12, Ifnab, Ifna6, Gnrh1, Ifna9, Ifna5, Trib2, Runx1, Runx2, Irf2, Ifna2, Hes1, Irf7, Ifna16

Confidence D, positive mode of regulation (4):
Duxbl1 Fshb Prl Tbx4

Transcription factor: Pitx1 (paired-like homeodomain transcription factor 1)
